Gene set: Cherubism
Species: Homo sapiens
Database: Enrichr library Rare Diseases GeneRIF Gene Lists
Set type: genes associated with a disease
Resource: https://www.ncbi.nlm.nih.gov/gene/about-generif

Genes (15):
NFATC1, PLCG1, USP6, PTH1R, SOS1, TNKS, FGFR3, SRC, PTPN11, SH3BP2, MSX1, PARP1, TNF, TNKS2, PTHLH
